Hemesynthesis defects and porphyrias
Homo sapiens, Harmonizome dataset WikiPathways Pathways 2024

Link: https://www.wikipathways.org/pathways/WP5169.html
Set type: pathway
Association: protein-pathway associations from curated pathways
Measurement: association by literature curation

Genes (9):
- ALAD (aminolevulinate dehydratase)
- ALAS1 (5'-aminolevulinate synthase 1)
- ALAS2 (5'-aminolevulinate synthase 2)
- CPOX (coproporphyrinogen oxidase)
- FECH (ferrochelatase)
- HMBS (hydroxymethylbilane synthase)
- PPOX (protoporphyrinogen oxidase)
- UROD (uroporphyrinogen decarboxylase)
- UROS (uroporphyrinogen III synthase)
